synostosis
Homo sapiens, DISEASES (Jensen lab), knowledge channel; confidence from 1 to 5

A dysostosis that results in abnormal fusing of adjacent bones.

Identifier: DOID:11971
Synonyms: synostoses
Parent terms: is a dysostosis; is a Musculoskeletal Abnormalities
Child terms with annotated genes: tarsal-carpal coalition syndrome (1); spondylocarpotarsal synostosis syndrome (2); syndactyly (15); acrocephalosyndactylia (6); craniosynostosis (41)

Genes annotated directly (1):
- GLI3 (GLI family zinc finger 3): confidence 5, MedlinePlus

Genes annotated directly: confidence 4, UniProtKB-KW (19):
- PPP3CA (protein phosphatase 3 catalytic subunit alpha)
- POR (cytochrome p450 oxidoreductase)
- IL11RA (interleukin 11 receptor subunit alpha)
- CYP26B1 (cytochrome P450 family 26 subfamily B member 1)
- CD96 (CD96 molecule)
- ERF (ETS2 repressor factor)
- ALX4 (ALX homeobox 4)
- ASXL1 (ASXL transcriptional regulator 1)
- MSX2 (msh homeobox 2)
- P4HB (prolyl 4-hydroxylase subunit beta)
- TGFBR1 (transforming growth factor beta receptor 1)
- TGFBR2 (transforming growth factor beta receptor 2)
- SKI (SKI proto-oncogene)
- EFNB1 (ephrin B1)
- TCF12 (transcription factor 12)
- SMAD6 (SMAD family member 6)
- ZIC1 (Zic family zinc finger 1)
- FREM1 (FRAS1 related extracellular matrix 1)
- SEC24D (SEC24 homolog D, COPII component)

Genes annotated directly: confidence 5, MedlinePlus | confidence 4, UniProtKB-KW (7):
RAB23, RECQL4, FGFR3, FGFR1, FGFR2, TWIST1, MEGF8

Further genes annotated to more specific terms (23):
- MYH3 (myosin heavy chain 3)
- FGF10 (fibroblast growth factor 10)
- POLR1C (RNA polymerase I and III subunit C)
- GJA1 (gap junction protein alpha 1)
- FREM2 (FRAS1 related extracellular matrix 2)
- CACNA1C (calcium voltage-gated channel subunit alpha1 C)
- FLNB (filamin B)
- NOG (noggin)
- SMAD3 (SMAD family member 3)
- IFT43 (intraflagellar transport 43)
- SF3B4 (splicing factor 3b subunit 4)
- IRF6 (interferon regulatory factor 6)
- GRIP1 (glutamate receptor interacting protein 1)
- WDR35 (WD repeat domain 35)
- TCOF1 (treacle ribosome biogenesis factor 1)
- DHODH (dihydroorotate dehydrogenase (quinone))
- POLR1D (RNA polymerase I and III subunit D)
- FRAS1 (Fraser extracellular matrix complex subunit 1)
- TGFB2 (transforming growth factor beta 2)
- EFTUD2 (elongation factor Tu GTP binding domain containing 2)
- IFT122 (intraflagellar transport 122)
- TGFB3 (transforming growth factor beta 3)
- WDR19 (WD repeat domain 19)
